Organism: Xenopus tropicalis
Source: Gene Ontology annotations
Aspect: biological process
Evidence codes: IBA biological aspect of ancestor; IEA electronic annotation

Genes annotated directly (4):
- mcrs1 (microspherule protein 1): acts upstream of or within, IEA
- ercc1 (excision repair cross-complementation group 1): acts upstream of or within, IEA
- slx1a (SLX1 homolog A, structure-specific endonuclease subunit): acts upstream of or within, IEA
- ylpm1 (YLP motif containing 1): involved in, IBA

Further genes annotated to more specific terms (9):
acd, atm, pot1, rtel1, slx4, ten1, terf1, terf2, tinf2

GO term: regulation of telomere maintenance
Any process that modulates the frequency, rate or extent of a process that affects and monitors the activity of telomeric proteins and the length of telomeric DNA.
Identifier: GO:0032204
Parent terms: is a regulation of chromosome organization; is a regulation of DNA metabolic process
Regulates: regulates telomere maintenance
Child terms with annotated genes: negative regulation of telomere maintenance (4); positive regulation of telomere maintenance (2); regulation of telomere maintenance via recombination (1); regulation of telomere maintenance via telomere lengthening (6); regulation of t-circle formation (1); regulation of telomeric loop disassembly (2)
